# PMC10948527__F4

Organism: Homo sapiens
Source: Harmonizome dataset PFOCR Pathway Figure Associations 2024
Set type: pathway
Association: protein-pathway associations extracted from figures in published literature
Measurement: association by literature curation

Immune cell-specific roles of SHP2 (Pathway Figure Optical Character Recognition, )

Genes (19):
- CD226 (CD226 molecule)
- CXCL9 (C-X-C motif chemokine ligand 9)
- ITK (IL2 inducible T cell kinase)
- IL10 (interleukin 10)
- BTLA (B and T lymphocyte associated)
- CD28 (CD28 molecule)
- ZAP70 (zeta chain of T cell receptor associated protein kinase 70)
- SIRPA (signal regulatory protein alpha)
- MTOR (mechanistic target of rapamycin kinase)
- IFNG (interferon gamma)
- CSF1R (colony stimulating factor 1 receptor)
- CSF1 (colony stimulating factor 1)
- IRF8 (interferon regulatory factor 8)
- CD47 (CD47 molecule)
- HOXA10 (homeobox A10)
- PVR (PVR cell adhesion molecule)
- APC (APC regulator of Wnt signaling pathway)
- TIGIT (T cell immunoreceptor with Ig and ITIM domains)
- CD24 (CD24 molecule)

Study: PMC10948527
Link: https://pfocr.wikipathways.org/figures/PMC10948527__F4.html
